# Cytosolic tRNA aminoacylation

Organism: Homo sapiens
Source: Harmonizome dataset Reactome Pathways 2024
Set type: pathway
Association: protein-pathway associations from curated pathways
Measurement: association by literature curation

Genes (24):
AARS1 AIMP1 AIMP2 CARS1 DARS1 EEF1E1 EPRS1 FARSA FARSB GARS1 HARS1 IARS1 KARS1 LARS1 MARS1 NARS1 PPA1 QARS1 RARS1 SARS1 TARS1 VARS1 WARS1 YARS1

Link: https://reactome.org/PathwayBrowser/#/R-HSA-379716
